20548326-Table4
Homo sapiens, Harmonizome dataset GeneSigDB Published Gene Signatures

Study: PMID:20548326
Link: http://genesigdb.org/genesigdb/signaturedetail.jsp?signatureId=20548326-Table4
Set type: PubMedID
Association: gene-PubMedID associations by PubMedID of publication reporting gene signature
Measurement: association by data aggregation

Genes (60):
CYP4F8, DFFB, TYMS, PCNA, MCM4, LIG1, CYP4F11, RB1, CDT1, CDC25C, POLE2, CDKN1A, CDK1, TP53INP1, POLD3, CYP1A1, CYP2J2, RRM2, E2F1, MCM2, CASP10, GADD45A, POLA2, CYP20A1, TK1,
CDC25B, POLE4, CCNE1, GADD45B, MCM5, CASP8, CYP1B1, CYP4F12, FEN1, CYP2B6, MCM6, DFFA, MCM7, ORC6, ORC4, ORC2, CDC25A, CYP3A4, CYP2C9, CDKN1B, CASP3, POLA1, CYP3A7, MDM2, TP53,
ORC5, DHFR, CYP3A5, ORC1, TP53I3, CASP9, MCM3, GADD45G, CASP7, POLD2
